Organism: Rattus norvegicus
Source: Gene Ontology annotations
Aspect: biological process
Evidence codes: IBA biological aspect of ancestor; ISO sequence orthology

Genes annotated directly (2):
- Ercc4 (ERCC excision repair 4, endonuclease catalytic subunit): involved in, IBA; ISO
- Ercc4l1 (excision repair cross-complementing rodent repair deficiency, complementation group 4-like 1): involved in, IBA

GO term: nucleotide-excision repair involved in interstrand cross-link repair
Any nucleotide-excision repair that is involved in interstrand cross-link repair.
Identifier: GO:1901255
Synonyms: NER involved in ICL repair; NER involved in interstrand cross-link repair; nucleotide-excision repair involved in ICL repair
Parent terms: is a nucleotide-excision repair; part of interstrand cross-link repair
